Gene set: NB6
Species: Homo sapiens
Database: Harmonizome dataset GDSC Cell Line Gene Expression Profiles
Set type: cell line
Association: gene-cell line associations by differential expression of gene across cell lines
Measurement: gene expression by microarray

High expression (347):
TRIM66, CFDP1, ECSIT, WDR59, DHODH, NUCLEOLIN, TRAPPC12, CRYBB3, CLCN6, CACNA1B, ACACA, VEGFD, USP6, LRBA, TRAP1, USP10, MTHFSD, AGAP4, GRIK2, SCN3B, TTLL1, SARS2, CCDC92, POU6F1, HMX1,
PUM2, RBMX, YEATS2, NUDT3, SCLY, WNT1, CAMSAP1, GSE1, TERF2IP, ZFHX3, SYN3, MYT1L, NPY2R, TUBB3, ADAMTS20, TIMM44, MAST1, MYCNOS, MAB21L2, KARS1, CTIF, CEBPG, STMN2, POLR3D, CLIP3,
MATR3, APBB3, GIGYF2, HMBOX1, METAP1, UNC5C, DLGAP2, GDAP1L1, TBKBP1, ADGRL3, MMS19, MPST, ZNF248, MPP3, PBX2, CRMP1, NEUROG3, SARS1, SNAP91, SULT4A1, RAB33B, PYCR1, RUNDC3B, TBPL1, HDAC2,
RIMBP2, HOXD12, APEX1, RAPGEF6, ARMC6, ICA1, SLC5A5, ADGRA3, NKAIN1, OGDHL, PHF21A, OPA1, RAB3A, DHPS, MAPK10, RPAP1, ZNF358, RPL3L, ELAVL4, PAQR3, EIPR1, PCGF1, G6PC2, FBL, COX4I1,
MAP6D1, CEP68, ZNF639, KDM1A, STAC, SRBD1, STAMBPL1, DET1, R3HDM2, COPS7B, EP400, NEK1, GPR12, TLX2, EPHA5, ADAM22, RUFY3, POP1, MRPS27, HAND2, FABP6, PDCD5, NCAN, VPS54, KIF2A,
MTHFD2, RNF20, CCNI, TAF1D, MARS1, TBX2, ZNF302, CYP11B2, RSAD1, NECAB2, SLC25A23, NKRF, TMEFF1, PRR3, TNRC6B, CACNG2, TUBGCP4, KCNQ2, AARSD1, OR1G1, SLC18A3, KAT8, PHOX2A, CHRM2, KLHDC4,
CD8A, LYRM4, ZMAT4, PBX3, TRMT1, APLNR, AGMAT, NCOA6, CBR4, IFNA14, PRDM11, TMEM97, MACO1, CAMKV, CEP170, STMN4, TMOD1, PIGR, FSD1, DCAF7, KHDRBS1, RNFT2, MYCN, TAF1B, USP13,
CBS, RNASEH1, CELF3, UBE2O, POU3F3, CHRNB4, MYF5, TAC3, MATN4, MOS, CCDC40, SMAD9, NPM3, NTNG1, ZFP30, DDX49, HNRNPU, ZNF609, FBXW10B, TCP10L3, DRD3, HAND1, TM6SF2, MYOM1, BTBD8,
PHOX2B, NSUN6, CTNND2, ANK2, BLMH, EIF2B4, RAP1GDS1, CLASP1, CRISP1, SLC8A1, WIZ, AGAP1, TTBK2, DDX31, CAMTA1, GABRA5, FLJ22184, MASP2, YWHAQ, ATP2A1, KIF5C, RIMS3, CKAP5, BMP10, SMARCA4,
CRP, HSF2, PHYHIP, CBLB, NIPSNAP1, APBA2, PSD, SUPT6H, SV2C, LIG3, LRRC8D, SIX3, HAND2-AS1, ZNF536, RWDD2A, MAPK8IP2, H2AC13, CNNM2, BTN2A3P, MTMR4, SCN11A, NMNAT2, KIF1B, SYN1, GFRA2,
HRH3, DELEC1, SNX6, INTS9, ZNF573, ZCCHC14, PRUNE2, SIX5, ADNP2, CCNB1IP1, GPR52, CNKSR2, FHL5, XPNPEP1, INSL3, KERA, APC2, APPBP2, NRXN2, ZNF32, TNIK, FBXL12, NOLC1, CTNNA2, FXR1,
SYN2, NCBP2, CNNM1, AATF, MBTPS1, ACP1, NSG2, FAIM2, TWIST1, EIF4A2, GP2, CNGA3, MIA2, HHLA2, HNRNPH3, H4C3, RRP1B, DIO3, PARG, PRSS12, TBCB, ANKS1B, GNG13, EIF4A1, RABEPK,
BBS7, OR7C1, GLI2, CASC3, AP1G1, ARG2, NTRK3, GTF3C2, H4C13, ISL1, PRPH, THBS4, MAGI2, DIABLO, GARRE1, FGF8, AGPAT4, EPS15, DICER1, RHCE, CDO1, DOC2A, BARX2, CUEDC2, PIN1P1,
GATB, SMC3, SLC6A7, PTPN9, ZNHIT3, DNAJC7, ADGRB3, ADD2, SEL1L, KIF3C, INA, TUBB, ZNF516, SRPK1, SNTG2, ESD, CLEC10A, TAS2R4, ZRSR2P1, CHRNA4, CDT1, EIF3K

Low expression (214):
ZNF394, ETHE1, NOTCH2NLA, SLC35A3, RPP14, OSTF1, ASB7, LAMP2, KDELR1, HIGD1A, KPNA4, OSBPL3, GLIPR1, NDUFS6, GLTP, TUBA4A, IL10RB, MR1, FPGT, KLHL27, VEZT, TMEM127, TRMU, SNRPG, POLR2L,
VRK3, CMTM6, ECE1, HLA-C, TMBIM4, OSBPL10, ALAD, BAG5, MBD2, CLPTM1, APH1B, NR1H2, TRIP11, IL17RA, NAPA, H1-2, GGCX, SIVA1, PDCD6IP, TMEM115, ETV6, ARHGEF3, DUSP11, SLC61A1, MPHOSPH8,
JADE2, MAPK14, IRF3, SPCS1, DHX34, STX17, GUK1, VANGL1, IRAK4, SCP2, DBI, RPS6KB2, TRIM21, ZNF45, CHMP2B, ISG20L2, GNG5, ZCWPW1, POLR2J2, COQ10B, NIP7, KAT2B, NFATC2IP, RAB35, MSN,
STK11, CASP6, ARF6, COG7, CTSO, BAHD1, DHRS1, CDC42SE1, FAM120A, GTF2I, CD55, EIF3I, TRANK1, ANXA1, SLC7A9, ACSL5, SLC39A1, ERF, GATC, PHACTR4, ENPEP, HEXIM1, PTPN14, TMA7, MT1M,
DGKA, ARFGEF2, SGK3, ASB9, CHCHD7, TMBIM6, SNAP23, IER5, SMARCA2, TWSG1, ZC3HAV1, AP5Z1, DUSP22, POLE3, MYL6, SOS1, FAM111A, PURA, RCAN3, ZNF224, DBR1, B2M, CYTH4, GTF2H3, DENND4C,
TMEM106B, MTM1, APOL6, POLD4, PRKAA1, CIB1, ROCK1, ALDH9A1, SLC30A1, TMCO1, CASP7, SIRT6, BCAP31, ANXA2, USP33, UBE2M, VCPIP1, AP2S1, CSRP1, APEX2, CAPZA2, LDLRAP1, NMI, IFIH1, PPP1R13L,
MEGF8, ZNF611, GBP1, ELOVL1, CFLAR, SUSD6, QRICH1, GINS4, F11R, AMIGO2, TSEN2, SAR1B, JTB, PIGK, ATP6V0E1, MYLIP, HOXB9, PLP2, FASTKD5, FYCO1, SP100, F5, PPP4C, SAT1, NOTCH2,
HOXB5, STX4, LINC00869, FIS1, BCL10, BRF1, MRPS10, IFITM3, NDUFC1, COPA, CYB561D2, FOS, MOB1A, LAMTOR5, TRPM4, RANGAP1, ACAA1, M6PR, ARL8B, IQGAP1, TM7SF3, HBEGF, MAPK9, MED18, INHBA,
RBL2, RPS27L, YBX3, RAB5A, ZKSCAN1, GALK1, TFPI, NR2C2, SYNGR2, C1GALT1C1, IDH3A, NSMCE2, USP12, RIGI
